orbital region
Danio rerio, Alliance of Genome Resources curated wild-type expression

Anatomical cluster that is a anteriolateral part of the cranium and structurally supports the eye.

Identifier: ZFA:0001410
Parent terms: is a anatomical cluster; part of cranium
Child terms with annotated genes: infraorbital (1); frontal bone (8); parasphenoid (20)
Aspect: zebrafish anatomy

Genes expressed here (5):
- col6a1 (collagen, type VI, alpha 1): (Hatching:Long-pec, RNA in situ) PMID:31882701; (Larval:Protruding-mouth, RNA in situ) PMID:31882701
- ccl25b (C-C motif chemokine ligand 25b): (Larval:Day 5, RNA in situ) PMID:22842207
- cpa6 (carboxypeptidase A6): (Hatching:Long-pec, RNA in situ) PMID:20885977
- col6a2 (collagen, type VI, alpha 2): (Hatching:Long-pec, RNA in situ) PMID:31882701; (Larval:Protruding-mouth, RNA in situ) PMID:31882701
- col6a3 (collagen, type VI, alpha 3): (Larval:Protruding-mouth, RNA in situ) PMID:31882701; (Hatching:Long-pec, RNA in situ) PMID:31882701

Further genes annotated to more specific terms (24):
prrx1a col1a1a entpd5a spp1 runx2b col22a1 cyp26b1 gli1 fgfr3 grem1a sod3b fgf20a col1a2 bmper sgms2a abcc6b.1 col10a1a dlx5a runx2a sp7 dlx3b panx3 dlx2b vdra
